# mitotic spindle pole body

Organism: Candida dubliniensis CD36
Source: Gene Ontology annotations
Aspect: cellular component
Evidence codes: IEA electronic annotation

The microtubule organizing center that forms as part of the mitotic cell cycle; functionally homologous to the animal cell centrosome.

Genes annotated directly: located in, IEA (22):
CMD1, CKA1, CD36_32280, CD36_87040, HRR25, DBF2, TEM1, SMT3, CLB2, BUB2, MAD2, KIN3, CLB4, IQG1, BUB1, CD36_60210, TUB4, CD36_34770, SPC98, CDC15, SOG2, CD36_10560

Further genes annotated to more specific terms (3):
- CD36_29310 (centrin)
- CDC28 (cyclin-dependent serine/threonine-protein kinase)
- MOB1 (Mob1p)

Identifier: GO:0044732
Parent terms: is a spindle pole body
Child terms with annotated genes: central plaque of mitotic spindle pole body (1); half bridge of mitotic spindle pole body (4); inner plaque of mitotic spindle pole body (3); outer plaque of mitotic spindle pole body (1); old mitotic spindle pole body (10); new mitotic spindle pole body (5)
